# CCDC106

Organism: Homo sapiens
Source: miEAA, miRTarBase mature

microRNAs (11):
hsa-let-7e-5p, hsa-miR-181d-3p, hsa-miR-3184-5p, hsa-miR-423-5p, hsa-miR-4655-5p, hsa-miR-4688, hsa-miR-4736, hsa-miR-486-3p, hsa-miR-6721-5p, hsa-miR-6743-5p, hsa-miR-744-5p
